Gene set: gnmt
Species: Homo sapiens
Database: Harmonizome dataset GeneRIF Biological Term Annotations
Description: glycine N-methyltransferase. The protein encoded by this gene is an enzyme that catalyzes the conversion of S-adenosyl-L-methionine (along with glycine) to S-adenosyl-L-homocysteine and sarcosine. The encoded protein is found in the cytoplasm and acts as a homotetramer. Defects in this gene are a cause of GNMT deficiency (hypermethioninemia). [provided by RefSeq, Oct 2008] (NCBI Entrez Gene Database, 27232)
Set type: biological term
Association: gene-biological term associations from literature-supported statements describing functions of genes
Measurement: association by literature curation

Genes (6):
GNMT, VEGFA, DEPTOR, IL10, NPC2, MAT1A
